Organism: Xenopus tropicalis
Source: Gene Ontology annotations
Aspect: biological process
Evidence codes: IBA biological aspect of ancestor; IEA electronic annotation

Genes annotated directly (2):
- wars2 (tryptophanyl tRNA synthetase 2, mitochondrial): acts upstream of or within, IEA
- wars1: acts upstream of or within, IEA | involved in, IBA

GO term: tryptophanyl-tRNA aminoacylation
The process of coupling tryptophan to tryptophanyl-tRNA, catalyzed by tryptophanyl-tRNA synthetase. The tryptophanyl-tRNA synthetase is a class-I synthetase. The activated amino acid is transferred to the 2'-OH group of a tryptophan-accetping tRNA. The 2'-O-aminoacyl-tRNA will ultimately migrate to the 3' position via transesterification.
Identifier: GO:0006436
Parent terms: is a tRNA aminoacylation for protein translation
Child terms with annotated genes: mitochondrial tryptophanyl-tRNA aminoacylation (1)
